HP_SHORTENED_QT_INTERVAL
Homo sapiens, MSigDB 2026.2.Hs, Human Phenotype Ontology

Shortened QT interval. Decreased time between the start of the Q wave and the end of the T wave as measured by the electrocardiogram (EKG). [https://orcid.org/0000-0002-0736-9199]

Exact source: HP:0012232

Members (11):
KCNH2, CDKN1B, CDC73, KCNQ1, SLC4A3, KCNJ2, CACNA1C, MEN1, CACNB2, CDKN2B, CACNA2D1
